# Basaran Yilmaz Syndrome

Organism: Rattus norvegicus
Source: Rat Genome Database disease ontology annotations
Evidence codes: ISO sequence orthology

Genes annotated directly (1):
- Gja1 (gap junction protein, alpha 1): ISO from CTD

Identifier: DOID:9005856
Synonyms: Keratoderma, hypotrichosis and leukonychia totalis
Parent terms: is a pigmentation disease; is a syndrome; is a palmoplantar keratosis; is a nail disease; is a hypotrichosis
